# bone disease

Organism: Mus musculus
Source: Rat Genome Database disease ontology annotations
Further genes annotated only to more specific terms: 3924
Evidence codes: IAGP association of genotype and phenotype; ISO sequence orthology

A connective tissue disease that affects the structure or development of bone or causes an impairment of normal bone function.

Genes annotated directly (22):
- Ahr (aryl-hydrocarbon receptor): ISO from CTD PMID:36093370
- Aldh7a1 (aldehyde dehydrogenase family 7, member A1): ISO from CTD PMID:25004007
- Bmp2 (bone morphogenetic protein 2): ISO from CTD PMID:22023753
- Ccn2 (cellular communication network factor 2): ISO PMID:10679821
- Cdkn2a (cyclin dependent kinase inhibitor 2A): ISO from CTD PMID:30259626
- Clcn7 (chloride channel, voltage-sensitive 7): ISO from ClinVar PMID:11741829
- Ephx1 (epoxide hydrolase 1, microsomal): ISO PMID:19657367
- Esr1 (estrogen receptor 1 (alpha)): ISO from CTD PMID:28505433
- Fgf2 (fibroblast growth factor 2): ISO PMID:17066631
- Jag1 (jagged 1): ISO from CTD PMID:9207788
- Lepr (leptin receptor): ISO from CTD PMID:28130181
- Lrp5 (low density lipoprotein receptor-related protein 5): ISO from ClinVar PMID:11719191
- Ltbp3 (latent transforming growth factor beta binding protein 3): ISO from CTD PMID:19344874
- Mmp2 (matrix metallopeptidase 2): ISO from CTD PMID:17440987
- Npr3 (natriuretic peptide receptor 3): IAGP from MouseDO
- Pon1 (paraoxonase 1): ISO PMID:25322877
- Ptk2b (PTK2 protein tyrosine kinase 2 beta): ISO from CTD PMID:29428397
- Slc39a13 (solute carrier family 39 (metal ion transporter), member 13): ISO from CTD PMID:22228435
- Src (src proto-oncogene, non-receptor tyrosine kinase): ISO from ClinVar PMID:25741868
- Tgfbr2 (transforming growth factor, beta receptor II): ISO from CTD PMID:20358619
- Tnfsf11 (tumor necrosis factor (ligand) superfamily, member 11): ISO from ClinVar PMID:25741868
- Trpv4 (transient receptor potential cation channel, subfamily V, member 4): ISO from CTD PMID:21964574

Identifier: DOID:0080001
Synonyms: bone diseases; DISORDER OF BONE; skeletal disease; skeletal disorder
Parent terms: is a musculoskeletal system disease; is a connective tissue disease
Child terms with annotated genes: proximal symphalangism (2); bone benign neoplasm (43); spinal disease (2180); neurodevelopmental disorder with hypotonia, language delay, and skeletal defects with or without seizures (2); arterial tortuosity-bone fragility syndrome (1); bone remodeling disease (300); bone development disease (1483); ischemic bone disease (36); bone structure disease (392); bone resorption disease (203); Catel Manzke syndrome (2); geroderma osteodysplasticum (1); paracoccidioidomycosis (13); primary hypertrophic osteoarthropathy (2); cystic echinococcosis (6); bone inflammation disease (1332); arthropathy (1320); Immunoskeletal Dysplasia with Neurodevelopmental Abnormalities (1); NEURODEVELOPMENTAL DISORDER WITH DYSMORPHIC FACIES AND SKELETAL AND BRAIN ABNORMALITIES (1); Bone Malalignment (23); Metabolic Bone Diseases (254); Myoectodermal Gonadal Dysgenesis Syndrome (2); Joint Dislocations (56); Coxa Valga (17); Osteootohepatoenteric Syndrome (1); Bone Neoplasms (1875); Genu Varum (12); Coxa Magna (1); Hamamy Syndrome (1); Infectious Bone Diseases (60); Endocrine Bone Diseases (94); Genu Valgum (38); Bone Cysts (15); visceral leishmaniasis (35); orbital disease (160)
